Organism: Homo sapiens
Source: Harmonizome dataset Pathway Commons Protein-Protein Interactions
Set type: interacting protein
Association: protein-protein associations from low-throughput or high-throughput protein-protein interaction data
Measurement: association by data aggregation

Genes (8):
- HNF4A (hepatocyte nuclear factor 4 alpha)
- GORAB (golgin, RAB6 interacting)
- VKORC1 (vitamin K epoxide reductase complex subunit 1)
- GPAT4 (glycerol-3-phosphate acyltransferase 4)
- UBC (ubiquitin C)
- DTYMK (deoxythymidylate kinase)
- CA1 (carbonic anhydrase 1)
- BRSK1 (BR serine/threonine kinase 1)

Gene list: HSD17B7
hydroxysteroid (17-beta) dehydrogenase 7. HSD17B7 encodes an enzyme that functions both as a 17-beta-hydroxysteroid dehydrogenase (EC 1.1.1.62) in the biosynthesis of sex steroids and as a 3-ketosteroid reductase (EC 1.1.1.270) in the biosynthesis of cholesterol (Marijanovic et al., 2003 [PubMed 12829805]).[supplied by OMIM, May 2010] (NCBI Entrez Gene Database, 51478)
Link: http://www.ncbi.nlm.nih.gov/gene/51478
